3-demethylubiquinol 3-O-methyltransferase activity
Rattus norvegicus, Gene Ontology annotations

Catalysis of the reaction: a 3-demethylubiquinol + S-adenosyl-L-methionine = a ubiquinol + S-adenosyl-L-homocysteine + H+.

Identifier: GO:0061542
Synonyms: 3-demethylubiquinol-n 3-O-methyltransferase activity
Parent terms: is a O-methyltransferase activity; is a S-adenosylmethionine-dependent methyltransferase activity
Aspect: molecular function
Evidence codes: IBA biological aspect of ancestor; IEA electronic annotation; ISO sequence orthology

Genes annotated directly (1):
- Coq3 (coenzyme Q3 methyltransferase): enables, IEA; IBA; ISO
